Phenotype: chemical compound excretion: increased (purine)
Species: Saccharomyces cerevisiae S288C
Database: Saccharomyces Genome Database phenotype annotations
Parent terms: is a chemical compound excretion: increased

Genes whose perturbation gives this phenotype (1):
- GUK1 (guanylate kinase): reduction of function, classical genetics, purine-free medium PMID:11063676
